# methyl-CpG binding (GO:0008327)

Organism: Homo sapiens
Source: miEAA, GO Annotations indirect mature

microRNAs (585):
hsa-miR-569, hsa-miR-3135a, hsa-miR-3151-5p, hsa-miR-4685-3p, hsa-miR-3190-5p, hsa-miR-548a-5p, hsa-miR-7151-3p, hsa-miR-4659a-3p, hsa-let-7g-5p, hsa-miR-320a-3p, hsa-miR-3119, hsa-miR-877-5p, hsa-miR-3148, hsa-let-7d-5p, hsa-miR-4761-5p, hsa-miR-302a-3p, hsa-miR-130b-5p, hsa-miR-3666, hsa-miR-3661, hsa-miR-215-5p, hsa-miR-6785-5p, hsa-miR-6864-5p, hsa-miR-3617-5p, hsa-miR-5582-5p, hsa-miR-4263,
hsa-miR-3155b, hsa-miR-6071, hsa-miR-7107-5p, hsa-miR-548au-5p, hsa-miR-432-5p, hsa-miR-6834-3p, hsa-miR-576-5p, hsa-miR-324-3p, hsa-miR-8087, hsa-miR-4657, hsa-miR-4271, hsa-miR-1537-5p, hsa-miR-378a-5p, hsa-miR-7159-5p, hsa-miR-6875-3p, hsa-miR-4457, hsa-miR-1468-3p, hsa-miR-4511, hsa-miR-3620-3p, hsa-miR-3973, hsa-miR-4778-5p, hsa-miR-631, hsa-miR-548d-5p, hsa-miR-519d-3p, hsa-miR-125a-3p,
hsa-miR-4715-5p, hsa-miR-4738-5p, hsa-miR-331-3p, hsa-miR-3162-3p, hsa-miR-7113-3p, hsa-miR-6865-3p, hsa-miR-17-5p, hsa-miR-10b-5p, hsa-miR-199a-5p, hsa-miR-494-5p, hsa-miR-3192-5p, hsa-miR-4711-3p, hsa-miR-15a-5p, hsa-miR-5590-3p, hsa-miR-4524a-3p, hsa-miR-331-5p, hsa-miR-6814-5p, hsa-miR-3153, hsa-miR-6811-3p, hsa-miR-410-5p, hsa-miR-3155a, hsa-miR-106a-5p, hsa-miR-653-5p, hsa-miR-4433a-3p, hsa-miR-659-3p,
hsa-miR-3919, hsa-miR-106b-5p, hsa-miR-6883-5p, hsa-miR-520g-3p, hsa-miR-93-5p, hsa-miR-574-3p, hsa-miR-204-5p, hsa-miR-4470, hsa-miR-375-3p, hsa-miR-20b-5p, hsa-miR-3605-5p, hsa-miR-1279, hsa-miR-6511b-5p, hsa-miR-548l, hsa-miR-892b, hsa-miR-3935, hsa-miR-320b, hsa-miR-4446-5p, hsa-miR-484, hsa-miR-5697, hsa-miR-411-5p, hsa-miR-6806-3p, hsa-miR-6855-3p, hsa-miR-766-3p, hsa-miR-526b-5p,
hsa-miR-181c-3p, hsa-miR-155-5p, hsa-miR-5703, hsa-miR-4267, hsa-miR-31-3p, hsa-miR-4252, hsa-miR-18a-5p, hsa-miR-4302, hsa-miR-26b-5p, hsa-miR-93-3p, hsa-miR-6742-3p, hsa-miR-548x-5p, hsa-miR-4735-5p, hsa-miR-150-5p, hsa-miR-520h, hsa-miR-99a-5p, hsa-miR-6784-3p, hsa-miR-564, hsa-miR-6736-3p, hsa-miR-548b-3p, hsa-miR-197-3p, hsa-miR-942-5p, hsa-miR-6733-5p, hsa-miR-520d-3p, hsa-miR-584-5p,
hsa-miR-3143, hsa-miR-193b-3p, hsa-miR-3065-3p, hsa-miR-4283, hsa-miR-195-5p, hsa-miR-193b-5p, hsa-miR-1297, hsa-miR-4291, hsa-miR-2110, hsa-miR-548c-3p, hsa-miR-299-5p, hsa-miR-5088-3p, hsa-miR-146b-5p, hsa-miR-6770-5p, hsa-miR-181d-5p, hsa-miR-7702, hsa-miR-4646-5p, hsa-miR-4786-5p, hsa-miR-3138, hsa-miR-3679-3p, hsa-miR-4312, hsa-miR-3619-5p, hsa-miR-548s, hsa-miR-6780b-5p, hsa-let-7c-5p,
hsa-miR-520a-3p, hsa-miR-149-3p, hsa-miR-4481, hsa-miR-224-5p, hsa-miR-5007-5p, hsa-miR-212-3p, hsa-miR-548av-5p, hsa-miR-7843-3p, hsa-miR-346, hsa-miR-652-3p, hsa-miR-4313, hsa-miR-4423-3p, hsa-miR-520c-3p, hsa-miR-122-5p, hsa-miR-6813-3p, hsa-miR-92b-3p, hsa-miR-3136-5p, hsa-miR-873-3p, hsa-miR-383-5p, hsa-miR-340-5p, hsa-miR-548am-5p, hsa-miR-181c-5p, hsa-miR-30a-5p, hsa-miR-323a-5p, hsa-miR-574-5p,
hsa-miR-6512-3p, hsa-miR-1249-5p, hsa-miR-130a-3p, hsa-miR-4709-3p, hsa-miR-615-3p, hsa-miR-769-5p, hsa-miR-510-3p, hsa-miR-4668-5p, hsa-miR-6867-3p, hsa-miR-548g-5p, hsa-miR-6739-5p, hsa-miR-449b-3p, hsa-miR-520e-3p, hsa-miR-6126, hsa-miR-4728-5p, hsa-miR-6129, hsa-miR-2115-3p, hsa-miR-671-5p, hsa-miR-450b-5p, hsa-miR-508-5p, hsa-miR-29b-3p, hsa-miR-202-5p, hsa-miR-548i, hsa-miR-6504-3p, hsa-miR-6130,
hsa-miR-4429, hsa-miR-4797-3p, hsa-miR-202-3p, hsa-miR-3614-5p, hsa-miR-4802-3p, hsa-miR-211-3p, hsa-let-7e-5p, hsa-miR-3182, hsa-miR-6733-3p, hsa-miR-519b-3p, hsa-miR-4794, hsa-miR-4659b-3p, hsa-miR-4739, hsa-miR-10a-3p, hsa-miR-548ao-3p, hsa-miR-629-3p, hsa-miR-583, hsa-miR-4446-3p, hsa-miR-7-5p, hsa-miR-4272, hsa-miR-323b-5p, hsa-miR-6776-5p, hsa-miR-3194-5p, hsa-miR-185-3p, hsa-miR-4700-5p,
hsa-miR-126-5p, hsa-miR-30b-3p, hsa-miR-518a-5p, hsa-miR-181a-5p, hsa-let-7a-5p, hsa-miR-8083, hsa-miR-4476, hsa-miR-4764-5p, hsa-miR-3202, hsa-miR-7110-3p, hsa-miR-4745-5p, hsa-miR-148a-5p, hsa-miR-586, hsa-miR-205-3p, hsa-miR-106b-3p, hsa-miR-16-5p, hsa-miR-4504, hsa-miR-506-5p, hsa-miR-20a-5p, hsa-miR-214-3p, hsa-miR-130b-3p, hsa-miR-4647, hsa-miR-548aw, hsa-miR-7703, hsa-miR-663b,
hsa-miR-221-5p, hsa-miR-4314, hsa-miR-4675, hsa-miR-30e-5p, hsa-miR-3179, hsa-miR-922, hsa-miR-4671-5p, hsa-miR-875-5p, hsa-miR-374a-5p, hsa-miR-154-5p, hsa-miR-1-3p, hsa-miR-338-3p, hsa-miR-181b-5p, hsa-miR-4710, hsa-miR-151a-3p, hsa-miR-4722-3p, hsa-miR-1225-5p, hsa-miR-6077, hsa-miR-609, hsa-miR-26a-5p, hsa-miR-619-5p, hsa-miR-7160-5p, hsa-miR-96-5p, hsa-miR-6500-3p, hsa-miR-6832-3p,
hsa-miR-3154, hsa-miR-186-5p, hsa-miR-454-3p, hsa-miR-4301, hsa-miR-4768-5p, hsa-miR-4421, hsa-miR-548bb-5p, hsa-miR-216b-5p, hsa-miR-6797-5p, hsa-miR-199a-3p, hsa-miR-5591-3p, hsa-miR-302c-5p, hsa-miR-6783-5p, hsa-miR-548w, hsa-miR-204-3p, hsa-miR-140-3p, hsa-miR-1306-5p, hsa-miR-664a-5p, hsa-miR-296-3p, hsa-miR-4753-3p, hsa-miR-6782-3p, hsa-miR-4492, hsa-let-7i-5p, hsa-miR-6894-5p, hsa-miR-3914,
hsa-miR-578, hsa-miR-29c-3p, hsa-miR-627-3p, hsa-miR-6506-5p, hsa-miR-4517, hsa-miR-147b-3p, hsa-miR-4426, hsa-miR-301b-3p, hsa-miR-548y, hsa-miR-129-5p, hsa-miR-3944-3p, hsa-miR-3928-5p, hsa-miR-15b-5p, hsa-miR-4667-3p, hsa-miR-4501, hsa-miR-335-5p, hsa-miR-372-3p, hsa-miR-1253, hsa-miR-548ap-5p, hsa-miR-6165, hsa-miR-6801-5p, hsa-miR-6828-5p, hsa-miR-6736-5p, hsa-miR-425-3p, hsa-miR-4264,
hsa-miR-19a-3p, hsa-miR-1202, hsa-miR-6806-5p, hsa-miR-3609, hsa-miR-548ab, hsa-miR-1252-5p, hsa-miR-431-5p, hsa-miR-8055, hsa-miR-34b-3p, hsa-miR-4282, hsa-miR-570-3p, hsa-miR-4500, hsa-miR-548f-5p, hsa-miR-19b-3p, hsa-miR-4498, hsa-miR-3688-5p, hsa-miR-302d-3p, hsa-miR-4257, hsa-miR-127-5p, hsa-miR-873-5p, hsa-miR-4279, hsa-miR-661, hsa-miR-218-2-3p, hsa-miR-1914-5p, hsa-miR-3177-3p,
hsa-miR-148b-3p, hsa-miR-660-5p, hsa-miR-10a-5p, hsa-miR-641, hsa-miR-3121-5p, hsa-miR-559, hsa-miR-503-5p, hsa-miR-4288, hsa-miR-520b-3p, hsa-miR-548ah-5p, hsa-miR-5197-3p, hsa-miR-320d, hsa-miR-527, hsa-miR-101-3p, hsa-miR-1250-3p, hsa-miR-6727-3p, hsa-miR-4295, hsa-miR-766-5p, hsa-miR-548aq-5p, hsa-miR-6778-3p, hsa-miR-6811-5p, hsa-miR-27a-3p, hsa-miR-6507-5p, hsa-miR-424-5p, hsa-miR-4667-5p,
hsa-miR-301a-3p, hsa-miR-6127, hsa-miR-3677-3p, hsa-miR-6732-3p, hsa-miR-337-3p, hsa-miR-30b-5p, hsa-miR-4768-3p, hsa-miR-6857-3p, hsa-miR-302b-5p, hsa-miR-3140-3p, hsa-miR-5700, hsa-miR-4468, hsa-miR-762, hsa-miR-3928-3p, hsa-miR-1913, hsa-miR-29a-3p, hsa-miR-6804-5p, hsa-miR-548az-5p, hsa-miR-548as-3p, hsa-miR-488-3p, hsa-miR-3613-3p, hsa-miR-605-3p, hsa-miR-548j-5p, hsa-miR-186-3p, hsa-miR-1236-5p,
hsa-miR-4800-5p, hsa-miR-3907, hsa-miR-339-5p, hsa-miR-142-3p, hsa-miR-185-5p, hsa-miR-3150a-5p, hsa-miR-4635, hsa-miR-4746-3p, hsa-miR-632, hsa-miR-3120-5p, hsa-miR-4533, hsa-miR-548ay-5p, hsa-miR-4772-5p, hsa-miR-5583-3p, hsa-miR-2278, hsa-miR-1237-3p, hsa-miR-1262, hsa-miR-877-3p, hsa-miR-7705, hsa-miR-4465, hsa-miR-6747-3p, hsa-miR-1257, hsa-miR-618, hsa-miR-4695-3p, hsa-miR-361-5p,
hsa-miR-3622a-5p, hsa-miR-548ad-5p, hsa-miR-203a-3p, hsa-miR-1286, hsa-miR-6849-3p, hsa-miR-8065, hsa-miR-5089-5p, hsa-miR-6876-5p, hsa-miR-3686, hsa-miR-3127-3p, hsa-miR-6833-3p, hsa-miR-7845-5p, hsa-miR-5001-3p, hsa-miR-30a-3p, hsa-miR-4510, hsa-miR-4285, hsa-miR-6828-3p, hsa-miR-548o-5p, hsa-miR-619-3p, hsa-miR-4796-3p, hsa-miR-3156-3p, hsa-miR-6847-5p, hsa-miR-4741, hsa-miR-193a-3p, hsa-miR-548as-5p,
hsa-miR-629-5p, hsa-miR-421, hsa-miR-5699-3p, hsa-miR-548ae-5p, hsa-miR-6867-5p, hsa-miR-25-3p, hsa-miR-4513, hsa-miR-548c-5p, hsa-miR-4458, hsa-miR-320c, hsa-miR-138-1-3p, hsa-miR-107, hsa-miR-7108-5p, hsa-miR-761, hsa-miR-548h-5p, hsa-miR-302e, hsa-miR-1976, hsa-miR-296-5p, hsa-miR-6873-3p, hsa-miR-3915, hsa-miR-548k, hsa-miR-302b-3p, hsa-miR-4731-5p, hsa-miR-1321, hsa-miR-4756-5p,
hsa-miR-300, hsa-miR-6845-3p, hsa-miR-1470, hsa-miR-4679, hsa-miR-4434, hsa-miR-18b-5p, hsa-miR-4756-3p, hsa-miR-758-5p, hsa-miR-8058, hsa-miR-892c-5p, hsa-miR-7106-3p, hsa-miR-4662b, hsa-miR-4311, hsa-miR-548aj-5p, hsa-miR-381-3p, hsa-miR-548ak, hsa-miR-519c-3p, hsa-miR-6133, hsa-miR-505-3p, hsa-miR-5586-3p, hsa-miR-1305, hsa-miR-4439, hsa-miR-1287-3p, hsa-miR-32-5p, hsa-miR-526b-3p,
hsa-miR-519a-3p, hsa-miR-2053, hsa-miR-4516, hsa-miR-4722-5p, hsa-miR-6749-3p, hsa-miR-548t-5p, hsa-miR-802, hsa-miR-513b-3p, hsa-miR-548q, hsa-miR-3150b-5p, hsa-miR-6864-3p, hsa-miR-4797-5p, hsa-miR-30d-5p, hsa-miR-98-5p, hsa-miR-545-5p, hsa-miR-6720-5p, hsa-miR-7974, hsa-miR-3972, hsa-miR-146a-5p, hsa-miR-5186, hsa-miR-3065-5p, hsa-miR-4433b-3p, hsa-miR-6732-5p, hsa-miR-6891-5p, hsa-miR-302c-3p,
hsa-miR-7855-5p, hsa-miR-9-5p, hsa-miR-4707-3p, hsa-miR-513a-5p, hsa-miR-4287, hsa-miR-191-5p, hsa-miR-4735-3p, hsa-miR-4701-3p, hsa-miR-18a-3p, hsa-miR-5589-5p, hsa-miR-548b-5p, hsa-miR-5003-3p, hsa-miR-6756-3p, hsa-miR-4677-3p, hsa-miR-5001-5p, hsa-miR-141-3p, hsa-miR-1233-3p, hsa-miR-552-3p, hsa-miR-5009-5p, hsa-miR-425-5p, hsa-miR-8089, hsa-let-7f-5p, hsa-miR-4795-3p, hsa-miR-3926, hsa-miR-92a-3p,
hsa-miR-4725-3p, hsa-miR-3173-3p, hsa-miR-1288-5p, hsa-miR-6817-3p, hsa-miR-21-5p, hsa-miR-5584-5p, hsa-miR-6501-3p, hsa-miR-34a-5p, hsa-miR-1226-3p, hsa-miR-3185, hsa-miR-221-3p, hsa-miR-103a-3p, hsa-miR-4489, hsa-miR-548ar-5p, hsa-miR-4469, hsa-let-7b-5p, hsa-miR-656-5p, hsa-miR-6862-3p, hsa-miR-4428, hsa-miR-4793-3p, hsa-miR-6748-3p, hsa-miR-4729, hsa-miR-124-3p, hsa-miR-5571-5p, hsa-miR-1234-3p,
hsa-miR-3672, hsa-miR-4491, hsa-miR-373-3p, hsa-miR-4678, hsa-miR-5696, hsa-miR-8054, hsa-miR-192-5p, hsa-miR-142-5p, hsa-miR-483-3p, hsa-miR-6074
